Gene set: RNA-directed RNA polymerase complex
Species: Homo sapiens
Database: Enrichr library Jensen COMPARTMENTS
Set type: proteins located in a subcellular compartment
Resource: http://compartments.jensenlab.org/

Genes (29):
LDLR SSR1 DICER1 MAN2B1 AVPR2 NPR1 TAF8 PEPD CPSF4 NR2F1 PTER TMEM37 PIWIL1 SLC1A5 GNL3 APPL1 SUMO1 PIWIL4 RARA PHC3 KCNH2 AGO1 TENT2 ABCC8 DDX47
P4HTM RSU1 RPLP1 TERC
